# PMC10274920-media-1.pdf-3-SMAD3 SMAD3

Organism: Homo sapiens
Source: Enrichr library Rummagene transcription factors
Set type: gene sets mined from supplementary tables of open-access papers
Resource: https://rummagene.com/

Genes (29):
ABCB1, ABCB4, BANK1, CD47, CR2, DTX3L, EML4, FCMR, FMNL3, GAPT, GPR174, KCNG1, L3MBTL3, LPGAT1, MGAT5, MYO7B, PARP9, PDE7B, PLEKHA1, PPFIBP1, S1PR1, SESN3, SH3BP2, STEAP1, STEAP1B,
TRAF3IP3, TRAF5, UST, VAV3

Study: PMC10274920
